Organism: Homo sapiens
Source: ChEA3 tissue library, pancreas
Content: genes co-expressed with the factor in samples of this tissue

Co-expressed genes (300):
HARBI1, CIMAP1C, RPL7L1P1, RP11-307F22.2, MYOT, XX-CR54.1, RP1-121G13.3, MRPL53P1, RPSAP6, ZNF823, SRP68P3, RP11-111F5.2, RP11-314A15.2, RPS15AP6, RP11-275F13.3, RP11-532F6.2, AL138479.3, CLDN22, AC090804.1, RP11-471L13.3, RP11-156P1.2, PHB1P7, RP1-95L4.3, RBMS2P1, RP11-115C21.4,
RP5-988G15.1, LRRC70, VPS26BP1, RANP8, RP11-2H8.4, RP11-467J12.2, HMGB1P16, PDHA1P1, PHB1P1, RPL12P11, AL049758.2, MTCO1P35, MTND6P6, AC107081.1, SEPTIN7P6, MTND1P16, RPL23AP91, RP11-556O9.3, RP11-79L9.2, RP11-11M20.2, TBX19, RP11-480N24.4, RP11-360D2.2, RPL17P1, RP11-14I17.1,
OSTCP6, NECAP1P2, CCNJP2, SEPTIN4, MIX23P1, RP11-478C1.8, CTD-2525I3.8, RP11-684B2.3, MTND5P16, TAF13P2, CTD-2552B11.3, RP11-757C15.4, RP11-972P1.8, RP11-479O9.3, EIF4E2P2, RP3-323K23.3, RP11-337C18.4, LARP7P2, TXNDC8, RP11-93M12.1, RP1-8B22.2, MMP20, CTC-429C10.7, DDX4, RP11-534P19.1,
RP11-208G20.3, RP11-357G3.2, OR13D1, RP5-1068H6.1, RP5-1056L3.3, RP11-5P18.3, RP1-90J20.14, AC015922.7, OR6C76, TRGVB, RP11-812D23.1, RP11-3J11.1, RP11-312B18.1, PUDPP3, KRTAP23-1, CTC-523E23.10, OR5BE1P, RARRES2P8, SALL4P5, CH17-38B12.4, KRTAP13-1, ENPP7P5, SPAG11B, PRR13P3, RP5-1059H15.1,
AC087392.1, AC245015.1, AC006116.20, CLCP2, CTD-2272G21.3, KB-1517D11.2, CTB-113I20.1, RPL21P121, LRRN3, OR6K1P, RP11-29B11.5, VN1R107P, RPL13AP23, RPL7AP26, CTB-16J4.1, RPL10AP1, RP11-478C6.2, FMR1NB, RP11-163O19.16, GARIN6, RP1-85D24.3, SUCLA2P3, AC069063.1, AC006539.6, MLF1,
CUL4AP1, RP11-320P11.1, EDDM3A, PSMA2P3, MCCD1P2, CTD-3193K9.1, HSD17B7P1, RP11-278C7.1, CD83, RPS26P13, KCTD9P1, RP3-399J4.2, RP11-142L1.3, RP11-586E1.1, CHRNB3, RP11-739N20.3, RP11-626K17.5, RP11-172F4.2, CTD-2319I12.3, AL138706.1, RP11-757G14.3, CDC42P4, PES1P2, RP11-727F15.14, RP11-401N16.2,
AC020983.5, TSHB, VDAC3P1, FOXI1, HMGB1P17, SULT6B1, C16orf46, RP11-147L13.7, KCTD9P4, AC104650.1, MAGEB18, ZNF833P, TSSK1B, AC018463.4, GRIK1, RP11-549B18.3, RP3-393P12.1, HMGN2P11, SLC9C2, CTBP2P8, SLC22A16, KRT18P26, XTBD1P1, GDI2P2, TRIM51,
AC067945.3, RPL39P38, RP11-460N20.4, SRP72P2, RP11-290D2.5, ZNF396, RP11-79C6.1, CBY3, GEMIN8P4, CTD-2126E3.5, DNAAF6, RPL29P14, PPIAP16, TRIM53BP, RP11-641C17.2, TAS2R18P, TOB2P1, YIPF7, OR52I2, CCL3L3, RP11-730A19.5, MIX23P3, CASKP1, RPL29P3, AL022344.2,
AC144568.4, MISO1, RP11-517B11.6, AC022153.1, TUBD1, RPL7L1P9, DPRXP5, TERF1P5, RP13-395E19.4, KRTAP13-2, OR6M1, AC068522.4, HSD17B13, RP11-223J15.2, HIGD1AP12, ATP5MFP1, MEIOSIN, RP11-462D18.2, AC079807.3, HMSD, ZC2HC1C, CXCL8, RPL14P3, CICP12, RP11-40C6.2,
PIP5KL1, GS1-124K5.10, RP11-166O4.4, GFRAL, RP13-401N8.3, EFCAB7, TPT1P5, ALDH7A1P1, RP5-878I13.1, IGKV1-12, RPL23AP72, ZNF962P, DPY19L2P4, FABP2, ZNF281, RP11-493G17.4, USP26, CFAP96, TAFA2, CFAP141, TEX14, JHY, SPATS1, DMRTC1, GGNBP1,
EIF1P6, THUMPD2, CD300C, RP11-254B13.4, GABRQ, TTLL8, RPL3P6, AC025335.1, SLC25A14, UOX, AC114812.9, ST3GAL3, C5orf58, AL772307.1, AC079781.7, RP11-24B13.2, IDSP1, DNASE2B, RP3-520B18.1, RP11-347H15.3, LEKR1, CPLX4, RPS3AP50, S100G, IQCK,
RP4-675G8.3, CFAP20, RALYL, XXBAC-B562F10.11, TOPORS, ARSF, PHB1P12, RP1-313L4.4, AC004754.3, FTH1P21, MRPS15P1, UBE2D1, AK3P3, TAS2R64P, ACOXL, RP11-291L19.1, RP11-555K12.1, KLHL32, CTD-2021K4.1, NDUFB5P1, PFN1P8, GTF2IRD1P1, MCCD1, MICOS10P3, FNDC9

Transcription factor: ZNF565 (zinc finger protein 565)
